NRDE2
Homo sapiens, miEAA, miRTarBase mature

microRNAs (2):
hsa-miR-149-5p, hsa-miR-196a-5p
